Organism: Arabidopsis thaliana
Source: Gene Ontology annotations
Aspect: molecular function
Evidence codes: IEA electronic annotation; IMP mutant phenotype

Genes annotated directly (3):
- AT4G39830 (Cupredoxin superfamily protein): enables, IEA
- AT5G21100: enables, IMP PMID:15883131; IMP PMID:27255930; IEA
- AT5G21105: enables, IEA

GO term: L-ascorbate oxidase activity
Catalysis of the reaction: 4 L-ascorbate + O2 = 4 monodehydroascorbate + 2 H2O.
Identifier: GO:0008447
Parent terms: is a oxidoreductase activity, acting on diphenols and related substances as donors, oxygen as acceptor
